Disease: Waardenburg Syndrome Type 2
Species: Homo sapiens
Database: DisGeNET, all sources
UMLS: C2700265
Class: Disease or Syndrome

Score 0.3 or more (5):
MITF SOX10 KITLG SNAI2 EDNRB

Score below 0.1, mostly text-mined (4):
PAX3, EDN3, GJB2, SNAI1
